# TMEM70-related mitochondrial encephalo-cardio-myopathy ORPHA:1194

Organism: Homo sapiens
Source: Enrichr library Orphanet Augmented 2021
Set type: genes associated with a disease
Resource: http://www.orphadata.org/

Genes (101):
AK6, ATP5MG, ATP5MK, ATP5PF, C1D, C1orf50, C8orf76, CHCHD1, CIAO2A, CISD2, COA6, COMMD8, COPS3, COX14, COX17, COX7A2, DPM1, GHITM, GLRX2, GON7, GPN3, GRPEL1, GSTO1, GTF2A2, GTF2B,
GTF3C6, HCCS, KGD4, LSM1, MAD2L1BP, MAIP1, MALSU1, MED31, METTL23, MMADHC, MRPL13, MRPL15, MRPL18, MRPL33, MRPL36, MRPL44, MRPL47, MRPS10, MRPS18C, NAA20, NDUFA1, NDUFA12, NDUFA6, NDUFAB1, NDUFAF4,
NDUFB3, NDUFB4, NDUFB6, NDUFC1, NDUFS6, NDUFV2, NFU1, NOP10, PCMT1, POLR2K, POMP, PSMA1, PSMA2, PSMA5, PSMA7, PSMB1, PSMG2, RAB5IF, RAMAC, RBIS, RPF1, RPL26L1, SDHB, SEC61B, SETD9,
SF3B6, SMIM26, SNAPIN, SNRPB2, SNRPG, SS18L2, TAF9, TEX30, THAP1, THOC7, TIMM10, TIMM8B, TMEM126A, TMEM126B, TMEM60, TMEM70, TOMM22, TPRKB, TRIAP1, TRMT10C, UQCC4, UQCR10, UQCRFS1, VBP1, VDAC3,
ZCCHC10
